Organism: Pseudomonas aeruginosa PAO1
Source: Gene Ontology annotations
Aspect: molecular function
Evidence codes: IDA direct assay

Genes annotated directly (1):
- pilF (type 4 fimbrial biogenesis protein PilF): enables, IDA PMID:23547883

GO term: TPR domain binding
Binding to a tetratricopeptide repeat (TPR) domain of a protein, the consensus sequence of which is defined by a pattern of small and large hydrophobic amino acids and a structure composed of helices.
Identifier: GO:0030911
Synonyms: tetratricopeptide repeat domain binding
Parent terms: is a protein domain specific binding
